GO term: protein homotetramerization
Species: Dictyostelium discoideum
Database: Gene Ontology annotations
Description: The formation of a protein homotetramer, a macromolecular structure consisting of four noncovalently associated identical subunits.
Identifier: GO:0051289
Synonyms: protein homotetramer assembly; protein homotetramer biosynthesis; protein homotetramer biosynthetic process; protein homotetramer formation
Parent terms: is a protein homooligomerization; is a protein tetramerization
Aspect: biological process
Evidence codes: IEA electronic annotation

Genes annotated directly (1):
- vasP (vasodilator-stimulated phosphoprotein): involved in, IEA
